PMC9705439-41467 2022 34864 MOESM7 ESM.xlsx-Lats Up500-Supplementary Data 4 Binding Analysis For Regulation Of Transcription BART Of The Top 500 Genes Upregulated In LATS1 2-K8 Deleted Cells LATS1
Homo sapiens, Enrichr library Rummagene kinases

Study: PMC9705439
Set type: gene sets mined from supplementary tables of open-access papers
Resource: https://rummagene.com/

Genes (554):
AEBP2, AFF3, AFF4, AHR, AICDA, AIRE, AR, ARID1A, ARID3A, ARID4B, ASCL1, ASCL2, ASH2L, ASXL1, ATF2, ATF3, ATF4, ATF7, ATF7IP, ATOH1, ATRX, AURKB, AUTS2, BACH2, BATF,
BATF3, BAZ1B, BCL11B, BCL6, BHLHA15, BHLHE40, BHLHE41, BMAL1, BMI1, BRD2, BRD4, BRD9, BRDT, BTAF1, CAPG, CBFB, CBX2, CBX3, CBX5, CBX6, CBX7, CBX8, CDK7, CDK8, CDK9,
CDX2, CEBPA, CEBPB, CEBPD, CEBPE, CEBPG, CHD1, CHD2, CHD4, CHD7, CHD8, CHRM2, CLEC4F, CLOCK, COMMD3-BMI1, CREB1, CREBBP, CRTC2, CRX, CRY1, CRY2, CTCF, CTCFL, CTNNB1, CTR9,
CUX2, CXXC1, DAXX, DDIT3, DDX21, DGCR8, DICER1, DLX3, DLX5, DMC1, DMRT1, DMRTB1, DNMT3A, DNMT3B, DPF2, DPPA2, DPY30, E2F1, E2F3, E2F4, EBF1, EBF2, EED, EGR1, EGR2,
EHF, EHMT2, ELF1, ELF4, ELF5, ELK1, ELK3, ELL3, ELOB, EOMES, EP300, EP400, EPOP, ERCC3, ERF, ERG, ESR1, ESR2, ESRRA, ESRRB, ETS1, ETV2, ETV4, ETV5, ETV6,
EZH1, EZH2, FEZF2, FGFR1, FLI1, FOS, FOSB, FOSL2, FOXA1, FOXA2, FOXA3, FOXD3, FOXF1, FOXG1, FOXK1, FOXL2, FOXO1, FOXO3, FOXP1, FOXP3, GABPA, GATA1, GATA2, GATA3, GATA4,
GATA6, GFI1, GFI1B, GLI1, GMNN, GPS2, GRHL2, GRHL3, GRIP1, GTF2B, GTF2E2, GTF3C1, H1-0, H2AX, H2AZ1, H3-3A, H3-5, HAND2, HCFC1, HDAC1, HDAC2, HDAC3, HELLS, HES1, HEXIM1,
HEY1, HIF1A, HIRA, HLF, HMGA1, HMGA2, HNF1B, HNF4A, HNF4G, HNRNPU, HOXA13, HOXA9, HOXB4, HOXB5, HOXC9, HOXD11, HOXD13, HRAS, HSF1, HSF2, IKZF1, IKZF2, IKZF3, ING1, INO80,
INSM1, IRF1, IRF2, IRF3, IRF4, IRF7, IRF8, ISL1, JARID2, JMJD6, JUN, JUNB, JUND, KANSL3, KAT2B, KAT5, KAT8, KDM1A, KDM2A, KDM2B, KDM3A, KDM4A, KDM4B, KDM4C, KDM5A,
KDM5B, KDM5C, KDM6A, KDM6B, KLF1, KLF15, KLF3, KLF4, KLF5, KMT2A, KMT2B, KMT2C, KMT2D, LDB1, LEF1, LEO1, LHX2, LHX3, LHX6, LMO2, LYL1, MAF, MAFA, MAFB, MAFF,
MAFG, MAFK, MAPK8, MAX, MAZ, MBD1, MBD2, MBD3, MCRS1, MECP2, MED1, MED12, MEF2A, MEF2C, MEF2D, MEIS1, MEN1, METTL3, MITF, MLLT3, MORC3, MSL1, MSL2, MSX1, MTA2,
MTF2, MTOR, MXI1, MYB, MYBL1, MYCN, MYF5, MYOD1, MYOG, MZF1, NACC1, NANOG, NANOGP1, NANOGP8, NCAPD3, NCAPH2, NCOA2, NCOR1, NCOR2, NELFA, NELFB, NELFE, NEUROD1, NEUROD2, NEUROG2,
NFATC1, NFATC2, NFE2, NFE2L2, NFIA, NFIB, NFIL3, NFYA, NFYB, NFYC, NIPBL, NKX2-1, NKX2-2, NKX2-5, NKX3-1, NKX3-2, NKX6-1, NOTCH1, NPAS3, NPAS4, NR0B1, NR0B2, NR1D1, NR1D2, NR1H2,
NR1H3, NR3C1, NR4A1, NR5A1, NR5A2, NR6A1, NRDC, NRF1, NSL1, NUCKS1, NUP153, OGT, OLIG2, ONECUT1, ONECUT2, OSR1, OTX2, PARP14, PAX3, PAX5, PAX6, PAX7, PAXIP1, PBRM1, PBX1,
PBX3, PCGF2, PCGF6, PDX1, PER1, PER2, PHC1, PHF19, PHF5A, PHF6, PHF8, PHIP, PHOX2A, PITX1, PKNOX1, POLR2A, POLR2B, POLR3A, POLR3D, POLR3G, POLR3GL, POU2F1, POU3F1, POU3F2, POU3F3,
POU5F1, POU5F1B, PPARA, PPARG, PPARGC1A, PRDM1, PRDM13, PRDM14, PRDM15, PRDM16, PRDM4, PRDM5, PRDM7, PRDM9, PROX1, PTF1A, RAD21, RAD23B, RAD51, RAG1, RAG2, RAP1A, RARA, RARB, RBBP5,
RBFOX2, RBPJ, RBPJL, RCOR1, RCOR2, RELA, REPIN1, REST, RFX1, RFX2, RFX3, RFX6, RNF2, RORA, RORC, RUNX1, RUNX2, RUNX3, RXRA, RXRG, RYBP, SALL1, SALL4, SAP130, SAP18,
SATB1, SETD1A, SETDB1, SF1, SFMBT1, SHOX2, SIN3A, SINHCAF, SIRT1, SIRT6, SIX2, SIX4, SMAD1, SMAD2, SMAD3, SMAD4, SMARCA4, SMARCA5, SMARCAD1, SMARCB1, SMARCC1, SMARCC2, SMC1A, SMC3, SMCHD1,
SOX10, SOX17, SOX2, SOX3, SOX4, SOX9, SP1, SP7, SPI1, SPIB, SPIN1, SPNS1, SRC, SREBF1, SRF, SRSF2, SS18, STAG1, STAG2, STAT1, STAT2, STAT3, STAT4, STAT5A, STAT5B,
STAT6, SUMO2, SUPT5H, SUZ12, TAF1, TAF10, TAF12, TAF1L, TAF2, TAF3, TAF9B, TAL1, TBP, TBX19, TBX21, TBX3, TBX5, TCF12, TCF3, TCF4, TCF7, TCF7L1, TDG, TEAD1, TEAD2,
TEAD4, TEC, TERF2, TET1, TET2, TF, TFAP2A, TFAP2C, TFAP4, TFCP2, TFE3, TGIF1, TGIF2, THRA, THRB, TLX1, TMPRSS4, TNFSF11, TOP1, TOP2A, TOP2B, TP53, TP63, TRIM28, TRIM33,
TRIM63, UBTF, USF1, USF2, USP16, UTF1, VDR, WDR5, WIZ, WT1, XBP1, YAP1, YY1, ZBTB16, ZBTB17, ZBTB2, ZC3H11A, ZC3H11B, ZFAT, ZFP57, ZFPM1, ZFX, ZIC1, ZIC2, ZKSCAN1,
ZMIZ1, ZMYND8, ZNF143, ZNF384
